C8orf76
Homo sapiens, miEAA, NPInter mature

microRNAs (34):
hsa-miR-101-3p hsa-miR-106a-3p hsa-miR-106b-3p hsa-miR-1267 hsa-miR-133b hsa-miR-136-3p hsa-miR-144-3p hsa-miR-15b-3p hsa-miR-187-3p hsa-miR-20b-3p hsa-miR-30a-3p hsa-miR-30b-3p hsa-miR-30c-1-3p hsa-miR-30d-3p hsa-miR-30e-3p hsa-miR-3145-3p hsa-miR-3163 hsa-miR-328-3p hsa-miR-369-3p hsa-miR-370-3p hsa-miR-424-3p hsa-miR-433-3p hsa-miR-494-3p hsa-miR-497-3p hsa-miR-508-3p
hsa-miR-519d-3p hsa-miR-526b-3p hsa-miR-570-3p hsa-miR-579-3p hsa-miR-641 hsa-miR-655-3p hsa-miR-664a-3p hsa-miR-770-5p hsa-miR-93-3p
